# phosphatidylinositol phosphate biosynthetic process

Organism: Xenopus laevis
Source: Gene Ontology annotations
Aspect: biological process
Evidence codes: IEA electronic annotation; ISS sequence or structural similarity

The chemical reactions and pathways resulting in the formation of phosphatidylinositol phosphate.

Genes annotated directly: acts upstream of or within, IEA (19):
- pik3ca.S (phosphatidylinositol-4,5-bisphosphate 3-kinase catalytic subunit alpha S homeolog)
- impa2.L (inositol(myo)-1(or 4)-monophosphatase 2 L homeolog)
- pi4ka.S (phosphatidylinositol 4-kinase, catalytic, alpha S homeolog)
- pi4k2b.S (phosphatidylinositol 4-kinase type 2 beta S homeolog)
- bpnt1.L (3'(2'), 5'-bisphosphate nucleotidase 1 L homeolog)
- pik3c2a.S (phosphatidylinositol-4-phosphate 3-kinase catalytic subunit type 2 alpha S homeolog)
- inpp1.L (inositol polyphosphate-1-phosphatase L homeolog)
- bpnt2.L (3'(2'), 5'-bisphosphate nucleotidase 2 L homeolog)
- pik3cb.L (phosphatidylinositol-4,5-bisphosphate 3-kinase catalytic subunit beta L homeolog)
- impa1.S (inositol(myo)-1(or 4)-monophosphatase 1 S homeolog)
- pi4ka.L (phosphatidylinositol 4-kinase, catalytic, alpha L homeolog)
- pik3c3.L (phosphatidylinositol 3-kinase catalytic subunit type 3 L homeolog)
- pik3cg.S (phosphatidylinositol-4,5-bisphosphate 3-kinase catalytic subunit gamma S homeolog)
- pi4kb.L (phosphatidylinositol 4-kinase, catalytic, beta L homeolog)
- bpnt2.S (3'(2'), 5'-bisphosphate nucleotidase 2 S homeolog)
- impa1.L (inositol(myo)-1(or 4)-monophosphatase 1 L homeolog)
- impa2.S (inositol(myo)-1(or 4)-monophosphatase 2 S homeolog)
- pik3c2a.L (phosphatidylinositol-4-phosphate 3-kinase catalytic subunit type 2 alpha L homeolog)
- pik3cb.S (phosphatidylinositol-4,5-bisphosphate 3-kinase catalytic subunit beta S homeolog)

Genes annotated directly: acts upstream of or within, ISS (4):
pi4k2a.L pi4k2b.L pik3r1.S tmem150a.L

Further genes annotated to more specific terms (3):
- uvrag.L (UV radiation resistance associated L homeolog)
- pip4k2c.S (phosphatidylinositol-5-phosphate 4-kinase, type II, gamma S homeolog)
- uvrag.S (UV radiation resistance associated S homeolog)

Identifier: GO:0046854
Synonyms: phosphatidylinositol phosphate biosynthesis; PIP biosynthesis; PtdInsP biosynthesis
Parent terms: is a glycerophospholipid biosynthetic process
Child terms with annotated genes: phosphatidylinositol-3-phosphate biosynthetic process (3); 1-phosphatidyl-1D-myo-inositol 4,5-bisphosphate biosynthetic process (1)
